Transcription factor: ZNF675 (zinc finger protein 675)
Species: Homo sapiens
Database: ChEA3 tissue library, retina
Content: genes co-expressed with the factor in samples of this tissue

Co-expressed genes (300):
ZNF571, TOGARAM2, GNRHR2, RP11-153M7.3, SLC9A4, ANKLE1, REXO1L1P, ZNF519, SHISA9, RP11-159F24.2, AL023806.1, ZNF383, KCNJ15, VWA3B, SPINK1, ACSM2B, LINC02898, AC079753.4, FAM47E, PPIAL4G, DNAH3, MYLK3, CCDC122, ZNF670-ZNF695, SHC4,
C4orf36, CYSLTR1, TMEM182, PARP15, APOL4, PCDHA4, POU2AF1, L2HGDH, CFAP54, HERC2P8, TMEM212, HERC2P5, ALG11, NECTIN4-AS1, ZSCAN30, HHLA2, ANKRD20A19P, GOLGA2P11, WFDC11, XAF1, SCIMP, ACSM2A, GRAMD4P3, CD1A, OLA1P3,
MGAT4C, SPC25, TPH2, ORC4, POTEC, SPTLC3, TMC2, AL596220.1, MUC3A, CYB5R4, VNN3P, GBP4, LIMS3, MTND5P32, CORIN, CFAP92, CTC-281F24.3, SULT1B1, REL, AC009299.4, OPHN1, FBXO15, RP11-74M13.4, RP11-307A17.2, HELB,
ACKR2, RPL3L, KLHL33, CFAP69, MACC1, OR11A1, DYNAP, AC073065.3, GALR1, ADAM29, PIK3C2G, C10orf53, PLA2G7, SLC35E3, SCGB3A2, ZNF506, MX2, ABCC9, PPP5D1P, C16orf54, GSTO2, FCRL5, KCNJ6, ATP5F1AP10, LST1,
NFX1, WTIP, UGT2B15, FAR2P1, KCNMB1, TAC4, HHLA1, TMPRSS11BNL, MTCO3P31, MTRFR, FIRRM, FBXO24, SLC19A3, CCDC144A, EPB41L4A, NAALADL2, MYORG, GYG2P1, RP5-1000K24.2, MTCO3P13, ANKRD36BP2, HNRNPA1P54, ALPK1, CYP46A1, OR4A14P,
SHISAL2A, PTPRC, ITK, ERVW-1, EFHC1, RP11-504P24.3, GLIPR1L2, INO80C, TCAF2, OR7A5, ZNF630, ADH4, MORC4, IFIT2, RP11-526A4.1, C5AR1, KIR3DX1, BTNL9, KLRD1, ITGAD, CHST12, GABRP, ANKRD20A3P, AL138479.3, CMSS1,
TNFRSF9, POTEB, GRIN2B, NXNL2, ATP9B, AL354828.1, RPL23AP82, ANKRD26P1, CCDC169, SLFN12L, AL356289.1, TIGIT, KLF8, SIGLEC10, HYKK, CPN2, WDPCP, PNLIPRP1, WHAMMP2, MAB21L3, RP11-566K19.12, ZC3H11D, CCDC30, FAM221A, SLC38A6,
MS4A10, IQCF3, ATP10B, FSIP2, ATP5MGL, C4BPB, CCDC125, NCKAP1L, SLC14A2, GPR82, FAM169BP, RP11-1217F2.17, GSTM2, CCT6B, TRPV3, C12orf76, ASTN2, ZNF493, TDRD12, RGS13, TBC1D8B, S100A7A, TPM4P1, PDE11A, UGT1A1,
HYAL4, PMM2, MS4A2, GIMAP1, FGF13, CYP2C9, ABO, CHMP1B2P, ASB3, SKINT1L, CCL5, IKZF3, CYB5R5, RHOH, OLR1, MROH7, RP11-402K9.1, HTN1, AKR1B15, MUC4, FAM153B, OR7E94P, THUMPD1, ARHGAP15, MTND2P13,
EPPIN, SLC11A1, ZNF665, NLRP11, TRPM8, SFT2D2, TPM3P9, AC004980.9, ADAMTS4, TPTEP1, CFAP251, PXYLP1, PGBD2, IGFL2, HTN3, RP11-455G16.1, CNR2, LCLAT1, MTND5P11, CD180, FAM228B, MOSPD2, SPATA6L, APOB, KYNU,
CRYBB2P1, CCDC144NL, ZKSCAN3, RP11-574M7.1, CDC20B, ANKRD20A8P, STK33, FRK, ZNF19, ZNF44, COG6, CACNB4, NHSL2, SCIN, CCDC144BP, DNAH12, RP11-536C10.3, ZNF562, SIGLEC8, CASP10, MTND6P14, LRRC74B, SUCLG2P4, KIF6, CLEC4E,
SRD5A1, SCML4, KPNA5, ZNF585B, UTS2B, ZNF480, FUT2, ACP3, TMEM236, GPR4, KCNV1, ASB4, ARHGAP28, MTCO1P1, FOXL2NB, USP17L11, ZNF66, ERICH3, PRRG3, SPATA17, LHFPL5, ABHD12B, HLA-F, RP4-771M4.2, SEL1L2
